# anhidrosis

Organism: Homo sapiens
Source: Harmonizome dataset DISEASES Text-mining Gene-Disease Association Evidence Scores
Set type: disease
Association: gene-disease associations from automated text-mining of biomedical literature
Measurement: association by text-mining

OMIM mapping confirmed by DO. [SN]. (Human Disease Ontology, DOID_11156)

Genes (40):
NTRK1, NGF, NGFR, ALOXE3, CCT5, ALOX12B, BEST2, ITPR2, AQP5, SPTLC1, FNDC3A, EDA, TGM1, INSC, IKBKG, SHC2, HRAS, ELP1, NAA10, TYRO3, DCD, GLA, TFG, WNK1, FOXA1,
COLQ, CHRNA4, NTSR1, NTF4, RET, CST7, GSN, HSPG2, APPL1, FOXP2, FGD1, TRPV1, PKLR, ENO2, TPM1
